Organism: Rattus norvegicus
Source: Reactome, Enrichment Map gene sets
Note: members projected from human orthologs

Genes (11):
Cygb, Calm3, Hsp90aa1, Zdhhc21, Lypla1, Cav1, Akt1, Ddah1, Nos3, Spr, Cyb5b

Pathway: eNOS activation
Identifier: R-RNO-203615.1
